# establishment or maintenance of cell type involved in phenotypic switching (GO:0044663)

Organism: Mus musculus
Source: miEAA, GO Annotations mature

microRNAs (2):
mmu-miR-143-3p, mmu-miR-145a-5p
